Phenotype: retinal outer plexiform layer
Species: Danio rerio
Database: ZFIN single-gene phenotypes, by affected structure or process
Description: The layer within the retina where the bipolar cells synapse with the photoreceptor cells.
Identifier: ZFA:0001330
Synonyms: retinal outer plexiform layers
Parent terms: is a anatomical entity; is a portion of tissue; part of retinal neural layer
Aspect: zebrafish anatomy

Genes whose perturbation gives this phenotype (64):
- nphs1 (NPHS1 adhesion molecule, nephrin): (morphology) mi2001Tg + CRISPR1-nphs1 + CRISPR2-nphs1 ZDB-PUB-190330-8
- insm1a (INSM transcriptional repressor 1a): (structure) WT + MO3-insm1a ZDB-PUB-130709-31
- turbulent: (morphology) turbulent<m125/m125> (AB) ZDB-PUB-970210-22
- gmds (GDP-mannose 4,6-dehydratase): (disorganized) gmds<p31erb/p31erb> ZDB-PUB-101115-11
- ahctf1 (AT-hook containing transcription factor 1): (decreased size) ahctf1<ti262c/ti262c> ZDB-PUB-090406-2; (disorganized) ahctf1<ti262c/ti262c> ZDB-PUB-081105-5
- cdk5 (cyclin dependent kinase 5): (morphology) AB + MO1-cdk5 ZDB-PUB-080902-21
- ush1c (Usher syndrome 1C): (synapse disorganized) AB + MO1-ush1c ZDB-PUB-110719-25
- nav1b (neuron navigator 1b): (morphology) mi2001Tg + CRISPR1-nav1b + CRISPR2-nav1b ZDB-PUB-190330-8
- pax2a (paired box 2a): (morphology) mi2001Tg + CRISPR5-pax2a + CRISPR6-pax2a ZDB-PUB-190330-8
- gjd2a: (absent) gjd2a<fh437/fh437> ZDB-PUB-210605-2
- cep290 (centrosomal protein 290): (absent) cep290<fb208/fb208> (AB/TU) ZDB-PUB-210623-4; (absent) AB/TU + MO7-cep290 ZDB-PUB-210623-4
- pomt1 (protein-O-mannosyltransferase 1): (spatial pattern) pomt1<sa14667/sa14667> (AB) ZDB-PUB-240126-13; (cone cell pedicle retracted) pomt1<sa14667/sa14667> (AB) ZDB-PUB-240126-13; (disorganized) pomt1<sa14667/sa14667> (AB) ZDB-PUB-240126-13
- ube3d (ubiquitin protein ligase E3D): (decreased thickness) TU + MO2-ube3d ZDB-PUB-200403-152; (decreased thickness) TU + MO1-ube3d ZDB-PUB-200403-152
- pappaa (pregnancy-associated plasma protein A, pappalysin 1a): (spatial pattern) pappaa<p170/p170> (TL) ZDB-PUB-180510-2; (decreased amount) pappaa<p170/p170> (TL) ZDB-PUB-180510-2
- aldh1a2 (aldehyde dehydrogenase 1 family, member A2): (disorganized) WT + MO1-aldh1a2 + MO4-tp53 ZDB-PUB-111130-16
- cadm4 (cell adhesion molecule 4): (morphology) mi2001Tg + CRISPR1-cadm4 + CRISPR2-cadm4 ZDB-PUB-190330-8
- cyfip2 (cytoplasmic FMR1 interacting protein 2): (absent) cyfip2<p400/p400> ZDB-PUB-180419-7
- pals1a (protein associated with LIN7 1, MAGUK p55 family member a): (patchy) pals1a<m227/m227> (AB) ZDB-PUB-970210-22
- seraf (Schwann cell-specific EGF-like repeat autocrine factor): (morphology) mi2001Tg + CRISPR1-seraf + CRISPR2-seraf ZDB-PUB-190330-8
- get3 (guided entry of tail-anchored proteins factor 3, ATPase): (synapse morphology) q16aTg; q16bTg + MO1-get3 ZDB-PUB-160610-10; (synapse assembly decreased occurrence) q16aTg; q16bTg + MO1-get3 ZDB-PUB-160610-10
- get1 (guided entry of tail-anchored proteins factor 1): (synapse assembly decreased occurrence) get1<hi1482Tg/hi1482Tg> ZDB-PUB-160610-10; (synapse assembly decreased occurrence) get1<hi1482Tg/hi1482Tg>; q16aTg; q16bTg ZDB-PUB-160610-10; (synapse morphology) get1<hi1482Tg/hi1482Tg>; q16aTg; q16bTg ZDB-PUB-160610-10; 3 more
- myo6b (myosin VIb): (morphology) mi2001Tg + CRISPR1-myo6b + CRISPR2-myo6b ZDB-PUB-190330-8
- cct5 (chaperonin containing TCP1, subunit 5 (epsilon)): (filamentous actin decreased distribution) cct5<tf212b/tf212b> (TU) ZDB-PUB-230321-37
- sypb (synaptophysin b): (morphology) mi2001Tg + CRISPR1-sypb + CRISPR2-sypb ZDB-PUB-190330-8
- cacna1fa (calcium voltage-gated channel subunit alpha1 Fa): (decreased thickness) cacna1fa<s129/s129> (TL) ZDB-PUB-140317-41
- crb2a (crumbs cell polarity complex component 2a): (patchy) crb2a<m98/m98> (AB) ZDB-PUB-970210-22
- map1ab (microtubule-associated protein 1Ab): (morphology) mi2001Tg + CRISPR1-map1ab + CRISPR2-map1ab ZDB-PUB-190330-8
- pca: (absent) pca<a2> (AB) ZDB-PUB-970812-14
- adamtsl4 (ADAMTS like 4): (absent) adamtsl4<ucl6/ucl6> (AB) ZDB-PUB-240620-13
- cdk5r1b (cyclin dependent kinase 5, regulatory subunit 1b (p35)): (morphology) WT + MO2-cdk5r1b ZDB-PUB-131113-5; (decreased thickness) WT + MO2-cdk5r1b ZDB-PUB-131113-5; (morphology) AB + MO1-cdk5r1b ZDB-PUB-080902-21
- slitrk2 (SLIT and NTRK-like family, member 2): (morphology) mi2001Tg + CRISPR1-slitrk2 + CRISPR2-slitrk2 ZDB-PUB-190330-8
- wt1b (WT1 transcription factor b): (morphology) mi2001Tg + CRISPR3-wt1b + CRISPR4-wt1b ZDB-PUB-190330-8
- ptf1a (pancreas associated transcription factor 1a): (absent) WT + MO1-ptf1a + MO4-ptf1a ZDB-PUB-210519-6
- ctbp2a (C-terminal binding protein 2a): (absent) ctbp2a<ya400/ya400> ZDB-PUB-160614-9
- sptbn5 (spectrin, beta, non-erythrocytic 5): (morphology) mi2001Tg + CRISPR1-sptbn5 + CRISPR2-sptbn5 ZDB-PUB-190330-8
- apcdd1l (APC down-regulated 1 like): (morphology) mi2001Tg + CRISPR1-apcdd1l + CRISPR2-apcdd1l ZDB-PUB-190330-8
- egr1 (early growth response 1): (morphology) mi2001Tg + CRISPR1-egr1 + CRISPR2-egr1 ZDB-PUB-190330-8; (decreased thickness) AB + MO6-egr1 ZDB-PUB-130222-28
- cdh2 (cadherin 2, type 1, N-cadherin (neuronal)): (structure) cdh2<r210/r210> ZDB-PUB-030307-7; (patchy) cdh2<m117/m117> (AB) ZDB-PUB-970210-22
- dync1li1 (dynein, cytoplasmic 1, light intermediate chain 1): (increased distribution) dync1li1<he2/he2> (AB) ZDB-PUB-230123-3
- xirp1 (xin actin binding repeat containing 1): (morphology) mi2001Tg + CRISPR3-xirp1 + CRISPR4-xirp1 ZDB-PUB-190330-8
- banp (BTG3 associated nuclear protein): (absent) banp<rw337/rw337> ZDB-PUB-220810-2; (decreased amount) banp<rw337/rw337> ZDB-PUB-220810-2; (decreased amount) WT + MO1-banp ZDB-PUB-220810-2
- pde6c (phosphodiesterase 6C, cGMP-specific, cone, alpha prime): (morphology) pde6c<w59/w59>; q16aTg; q16bTg ZDB-PUB-130211-16; (disorganized) pde6c<w59/w59>; q16aTg; q16bTg ZDB-PUB-130211-16; (irregular thickness) pde6c<w59/w59>; q16aTg; q16bTg ZDB-PUB-130211-16; 1 more
- blc: (aplastic) blc<th204b/th204b> ZDB-PUB-030812-5
- lca5 (lebercilin LCA5): (mislocalised) lca5<zf3156/zf3156> ZDB-PUB-190729-7
- irx7 (iroquois homeobox 7): (decreased thickness) AB + MO3-irx7 ZDB-PUB-120430-19; (aplastic) AB + MO1-irx7 ZDB-PUB-080902-21
- itga6b (integrin subunit alpha 6b): (morphology) mi2001Tg + CRISPR1-itga6b + CRISPR2-itga6b ZDB-PUB-190330-8
- cacna2d4b (calcium voltage-gated channel auxiliary subunit alpha2delta 4b): (decreased amount) cacna2d4b<zh6/zh6> (TU) ZDB-PUB-191214-7
- fat1b (FAT atypical cadherin 1b): (increased thickness) mi2001Tg + CRISPR1-fat1b + CRISPR2-fat1b ZDB-PUB-190330-8; (morphology) mi2001Tg + CRISPR1-fat1b + CRISPR2-fat1b ZDB-PUB-190330-8
- cadm2b (cell adhesion molecule 2b): (morphology) mi2001Tg + CRISPR1-cadm2b + CRISPR2-cadm2b ZDB-PUB-190330-8
- napbb (N-ethylmaleimide-sensitive factor attachment protein, beta b): (aplastic) napbb<rw76b/rw76b> ZDB-PUB-081001-18
- zny: (morphology) zny<m419/m419> (AB) ZDB-PUB-970210-22
- cfap20 (cilia and flagella associated protein 20): (decreased thickness) cfap20<ua5025/ua5025> (AB) ZDB-PUB-221105-1
- ipo13b (importin 13b): (absent) AB + MO1-ipo13b ZDB-PUB-180428-4
- rtn4ip1 (reticulon 4 interacting protein 1): (absent) AB + MO1-rtn4ip1 ZDB-PUB-151125-14
- dcaf8 (DDB1 and CUL4 associated factor 8): (morphology) mi2001Tg + CRISPR1-dcaf8 + CRISPR2-dcaf8 ZDB-PUB-190330-8
- ankrd33aa (ankyrin repeat domain 33Aa): (disorganized) AB + MO1-ankrd33aa ZDB-PUB-200115-9
- cdhr1a (cadherin related family member 1a): (morphology) mi2001Tg + CRISPR1-cdhr1a + CRISPR2-cdhr1a ZDB-PUB-190330-8
- eys (EGF-like photoreceptor maintenance factor): (decreased thickness) eys<rmc101/rmc101> (TL) ZDB-PUB-210911-6; (decreased thickness) eys<rmc9/rmc9> (TL) ZDB-PUB-210911-6
- cadm1a (cell adhesion molecule 1a): (morphology) mi2001Tg + CRISPR2-cadm1a + CRISPR3-cadm1a ZDB-PUB-190330-8
- slc1a2a (solute carrier family 1 member 2a): (decreased amount) WT + MO1-slc1a2a ZDB-PUB-170615-6; (decreased amount) WT + MO2-slc1a2a ZDB-PUB-170615-6
- cdk5r2a (cyclin dependent kinase 5, regulatory subunit 2a (p39)): (morphology) AB + MO1-cdk5r2a ZDB-PUB-080902-21
- cadm1b (cell adhesion molecule 1b): (morphology) mi2001Tg + CRISPR1-cadm1b + CRISPR2-cadm1b ZDB-PUB-190330-8
- sema4aa (sema domain, immunoglobulin domain (Ig), transmembrane domain (TM) and short cytoplasmic domain, (semaphorin) 4Aa): (morphology) WT + MO1-sema4aa ZDB-PUB-120909-6
- f8 (coagulation factor VIII, procoagulant component): (structure) mi2001Tg + CRISPR1-f8 + CRISPR2-f8 ZDB-PUB-190330-8; (morphology) mi2001Tg + CRISPR1-f8 + CRISPR2-f8 ZDB-PUB-190330-8
